Transcription factor: CC2D1A (coiled-coil and C2 domain containing 1A)
Species: Homo sapiens
Database: ChEA3 tissue library, ovary
Content: genes co-expressed with the factor in samples of this tissue

Co-expressed genes (300):
ZSWIM4, ADGRL1, BRD4, AVPR2, ATN1, OVOL3, MRI1, PFKL, RIPOR3, ZNF513, PALM3, RBBP8NL, CLDN3, FGFRL1, ANKRD20A11P, RFX1, INF2, ADAM8, DTX2P1, PLXNA1, EFEMP2, PKN1, TNFRSF25, LAMA5, EMC10,
HACL2, MC1R, SH3TC1, DCAF15, WIZ, CALML3, PRSS22, ULK1, YJU2B, DNAJC5, ZNF213, NOD2, KRT5, ESPN, RP11-934B9.3, TRMT61A, PASK, SLC12A7, PLEKHF1, LRPAP1, TMEM201, CICP14, COL6A1, MIB2, AKAP8L,
TNFRSF1A, RP3-431A14.4, PIGQ, ZNF316, CABIN1, AC127070.1, ZSCAN25, JAG2, NFIX, ADCY5, PLEKHG5, RHBDF1, COL6A2, PCNX3, RPTOR, TNK2, LFNG, TMEM175, PRDM15, MYO9B, IDUA, TEPSIN, ATP13A1, CTD-2105E13.6, SLC27A1,
XXCOS-LUCA11.5, LIMS2, ANAPC5, SBNO2, IL4I1, OSBPL7, UCK1, GIPC1, WFS1, NCDN, KCNT1, NACC1, ZIC1, NXNL1, LCNL1, CHFR, NCOR2, LRP3, SNX21, RBM38, MGAT3, UTP3, VWA1, PRKCZ, SEMA4C,
FBLN2, ITGB4, AHDC1, SCRN2, CTD-2192J16.24, RASSF10, FOXK1, PEX10, FAM43A, SV2B, SLC2A6, FZD10, PACS2, MEGF6, ANO9, SUSD2, GLI4, LRFN3, HCFC1, P2RY2, FCGBP, KLF2P3, NPEPL1, FSCN2, MAP1S,
TCHH, DENND4B, ABHD16B, RUNX1, PCBP2P1, PTGER1, SLC26A1, ABCA2, MCF2L, NTN3, TIMM29, GAA, INTS1, SETD1B, METTL13, C1orf159, B4GALT7, CAPN10, CIMAP1B, CLIP3, KRT16P5, LLGL1, PLXNB1, RTEL1-TNFRSF6B, PML,
EXD3, MYPOP, ABHD8, CAP2P1, PTPN23, CHERP, OBSCN, PARP10, SNED1, FNDC11, GMPPB, RET, MICALL2, DGKQ, NOTCH1, TMEM39B, TESK1, ALG12, RP11-118M12.2, SRPK3, RHCG, MOB2, RP11-34E5.4, PITPNM1, TSPEAR,
ELOA3P, IRAK1, GAK, WDR24, FAM20C, GJA8, AMDHD2, GPER1, TMC5, GRID2IP, PHOSPHO1, TSC2, UNC93B1, CORO1B, PRICKLE3, UNC5B, SLC6A8, ARFRP1, DSPP, SDK2, CEACAM5, AC138035.3, SPTBN2, PWWP2B, GJC2,
RP11-53M11.5, MLC1, WDR6, ADGRE5, ABHD17AP6, COMP, RAI1, KLHL25, SECTM1, MYO15B, MIR1199, CHPF, DMWD, AKT1, SPOPL, CASKIN2, CASZ1, IKBKG, ELL, OSM, KCNJ12, ABTB1, TPPP, POFUT2, CLDN9,
KRT13, VPS51, ADRA2A, RNF44, MRPS21P8, CRIPAK, ARVCF, DIP2A, ANP32CP, VTI1BP4, ZNF628, CACNA2D2, PLCH2, MED26, RP3-465N24.5, ACACB, ANKRD33, RP11-438N5.4, TMEM86B, NPFF, PGGHG, GRK2, MUC5B, HMGN1P36, LMX1B,
ZBTB46, VPS9D1, CEP170B, TMEM184A, KCNQ1, NEURL4, RUNX3, AQP12B, GGTLC5P, CH507-9B2.5, TNFRSF14, TRAPPC12, PRDM16, D2HGDH, TTYH3, DDX11, GPR153, HELZ2, SIN3B, RAB43, MSLNL, KLHL26, DDX11L10, EP400, TYMP,
GPR152, SLC45A4, IGF2, KIF1A, NANOS3, BCL3, DOK7, NOXA1, CELSR1, KRT16P6, DUOXA2, TBC1D17, SCARF2, PLXNB2, BRF1, WDR86, ADORA2A, PNPLA6, H4C14, RGS12, GATD3, RABEP2, PNMA6A, PRIMA1, ELMO3
